# Brown-Vialetto-Van Laere syndrome

Organism: Mus musculus
Source: Alliance of Genome Resources disease annotations
Evidence codes: IEA electronic annotation

A syndrome that is characterized by sensorineural hearing loss and a variety of cranial nerve palsies, usually involving the motor components of the seventh and ninth to twelfth cranial nerves.

Associated genes (2):
- Slc52a2 (solute carrier protein 52, member 2): implicated via orthology, IEA based on Rift (Dme)
- Slc52a3 (solute carrier protein family 52, member 3): implicated via orthology, IEA based on Rift (Dme)

Identifier: DOID:0050694
Synonyms: pontobulbar palsy and neurosensory deafness; pontobulbar palsy with deafness; progressive bulbar palsy with sensorineural deafness
Parent terms: is a sensorineural hearing loss; is a syndrome; is a progressive bulbar palsy
Child terms with annotated genes: Brown-Vialetto-Van Laere syndrome 1 (1); Brown-Vialetto-Van Laere syndrome 2 (1)
